GO term: glucosylceramide metabolic process
Species: Sus scrofa
Database: Gene Ontology annotations
Description: The chemical reactions and pathways involving glucosylceramides, any compound formed by the replacement of the glycosidic hydroxyl group of a cyclic form of glucose by a ceramide group. They are neutral glycolipids containing equimolar amounts of fatty acid, glucose, and sphingosine or a sphingosine derivative.
Identifier: GO:0006678
Synonyms: glucosylceramide metabolism
Parent terms: is a glycosylceramide metabolic process
Child terms with annotated genes: glucosylceramide biosynthetic process (2); glucosylceramide catabolic process (2)
Aspect: biological process
Evidence codes: IEA electronic annotation

Genes annotated directly (3):
- B3GALT1 (beta-1,3-galactosyltransferase 1): involved in, IEA
- B3GALT2 (beta-1,3-galactosyltransferase 2): involved in, IEA
- B4GALT3 (beta-1,4-galactosyltransferase 3): involved in, IEA

Further genes annotated to more specific terms (4):
FA2H GBA1 GBA2 UGCG
